GO term: homeostasis of number of cells within a tissue
Species: Gallus gallus
Database: Gene Ontology annotations
Description: Any biological process involved in the maintenance of the steady-state number of cells within a population of cells in a tissue.
Identifier: GO:0048873
Parent terms: is a tissue homeostasis; is a homeostasis of number of cells
Child terms with annotated genes: homeostasis of number of retina cells (1); regulation of apoptosis involved in tissue homeostasis (2); regulation of cell differentiation involved in tissue homeostasis (1)
Aspect: biological process
Evidence codes: IEA electronic annotation; IMP mutant phenotype

Genes annotated directly (4):
- NFKBIZ (NFKB inhibitor zeta): involved in, IEA
- NOS3 (nitric oxide synthase 3): involved in, IEA
- NOTCH1 (notch 1): involved in, IEA
- SOX9 (SRY-box 9): involved in, IMP PMID:15733673

Further genes annotated to more specific terms (2):
BIRC8, SHH
